# ZNF429 (zinc finger protein 429)

Organism: Homo sapiens
Source: ChEA3 tissue library, liver
Content: genes co-expressed with the factor in samples of this tissue

Co-expressed genes (300):
GALR1, OLA1P3, SUCLG2P4, EPPIN, CYB5R4, ZNF471, CCDC169, AC008072.1, CCDC30, CAPS2, DELEC1, CCDC122, HTN3, POU5F2, HELB, AP002962.1, MTRFR, GADL1, AMN1, PPP5D1P, DYNAP, RP11-749H20.3, THAP6, UNC80, NPFFR1,
CCDC90B, PRDM7, TEX35, CYP46A1, EFCAB5, LINC02898, ST8SIA5, FAM227B, ZNF585A, TEX9, RP11-455G16.1, KCNV1, CNTLN, SLC14A2, AL023806.1, CLLU1, IQCF3, GLB1L3, FBXO48, FGF13, RP11-484L7.1, TMEM236, ATP5F1AP10, TMC2, MGAT4C,
RGR, ZC3H6, NOS1, CTD-2554C21.2, LHFPL5, ALG11, TPTEP1, ETFBKMT, ERVW-1, ARHGEF9, TBC1D32, LOC100421166, STK33, MBD5, KIAA2012, TPH2, CCDC144A, SPINK9, ZC3H11D, SAG, ZNF568, OR7D2, RPS4XP5, HNRNPRP1, ANKRD20A19P,
SULT1C5P, TRIM13, NEGR1, TTC7B, EFCAB13, CLN5, TET2, KIR3DX1, RP11-484L7.2, ANKAR, CCDC125, STAU2, C8orf34, XKR4, CCNYL2, STK3, RGMA, CMC2, ZNF506, TTC34, NPAP1, LCLAT1, RPL7L1P10, RP11-307A17.2, CRBN,
CFAP251, AC000367.1, C12orf76, CFAP69, USP33, SECISBP2, HDIP1, RP11-169L17.3, POTEC, PLA2G12A, OPRD1, FAM228B, SSBP2, ZNF670-ZNF695, BET1, RP11-386I23.1, RP1-76C18.1, USP8, AK9, DLEU1, AMER2, TIGD1, RP11-203I2.2, CFAP107, HNRNPA1P54,
TRAPPC3L, WWOX, ZSCAN30, ASB8, POC1B, SLC25A53, ANKUB1, RBM41, REXO1L1P, RABGAP1L, FCRL5, INTU, LYPLAL1, ADAM32, SERTAD4BP, OPRM1, TTC33, EFCAB3, ZFP14, LYRM7, LYST, LDHAL6CP, WHAMMP3, CCDC91, ZNF493,
ACTR3B, ADAMTSL3, KCNRG, PCMTD1, CYB5R5, CHRM5, HTN1, MEIOC, OR4A14P, ZMYM5, TRAPPC2, PCBD2, SYCP1, KCNMB1, PGBD2, IGFL4, CHP2, CCDC7, FBXL4, SHPRH, RP11-241F15.3, SLC24A4, GRM6, C12orf60, CEP162,
RP5-1063M23.3, RP11-74M13.4, CYP20A1, ZBED11, USF3, PATE4, CNST, CCDC83, ZNF280D, EIF4E, EFHC1, CCDC148, MTHFD2L, RP11-526A4.1, ZNF829, OR11A1, ZDHHC15, ING3, SCLT1, LRRC74B, TMEM182, SLC9A4, CARF, ANKRD55, MARCKSL1P2,
REDIC1, C2orf81, GPR18, CREBRF, RP11-460G11.2, KIAA0825, CCDC144BP, ZNF780A, STX17, CD226, CYP4F8, KIF6, PTGR3, ZNF37A, DDX25, EPS15P1, HYKK, RP11-453N18.1, RMND5A, FBXO15, MAPRE2, DRC8, KCTD18, PHC3, CCDC18,
SMIM18, ZNF480, DNAH9, KBTBD3, SCRN3, ARHGAP15, ACSBG1, ZNF271P, SEC14L5, MAGOHB, CDC42SE2, DGKG, ZNF519, ZNF562, SLC7A14, RP11-226E21.4, FNDC9, SLC40A1, SHOC2, ZC3H8, C11orf65, RP11-44F14.1, KCNJ6, CDK4P1, RP1L1,
CMAHP, MCF2L2, XPNPEP3, GYG2P1, PCGF5, UBE2W, MAS1, MAB21L3, LINS1, AL356053.1, RPL17P17, MBNL1, TTC39B, ADCY2, AL365202.1, KLHL6, CPNE8, GMFG, PINLYP, CARD16, GRIN2B, SH3BGRL2, TBPL1, DERA, RP1-274L7.4,
TNRC6B, ALG10B, SHC4, RC3H1, TLK1, TOGARAM2, C2orf68, CTCFL, GGNBP1, NANOG, ZNF382, AKR1B15, SLFN12L, SLC24A2, MTO1, DNAH12, RO60, ZNF233, AP003068.18, ANKRD44, AP000705.8, SPEF2, ZNF708, FYB1, CDKAL1
